Colon_Iizaka02_10genes
Homo sapiens, GeneSigDB

TABLE 3a-2 List of Up-Regulated Genes by Both Sulindac and Aspirin in SW480 and SW948  but Not in SNU-C4 * Unknown genes contain genes such as ESTs and hypothetical proteins  whose function is unclear.

Tissue: Colon
Study organism: Human
Platform: Custom cDNA Array
Source paper: PMID 11906190, Table3a-21

Genes (9):
DCXR, ELAPOR2, MIIP, MT1E, MT1X, MT2A, PCDH1, SLC35G6, TBC1D10B
